# LINC01144

Organism: Homo sapiens
Source: Enrichr library lncHUB lncRNA Co-Expression
Set type: genes whose expression correlates most with the named gene across public RNA-seq samples
Resource: https://amp.pharm.mssm.edu/lnchub/

Genes (100):
ABHD14A, ANKRD13C-DT, ARIH2OS, ATPAF1, BOLA1, C11orf68, C11orf71, CBY3, CCDC106, CCDC159, CCDC24, CDPF1, CNBD2, COA5, CUEDC2, CUTA, CYB5D2, CZIB, DALRD3, DCAKD, DGCR6L, DMAP1, DNAJC30, DNAJC4, DPM3,
DUSP28, DXO, ECI1, EID2B, ELAC1, ENDOV, ERI3, FAM218A, FMC1, FUZ, GABARAP, GPR137, HEXIM2, INCA1, ING4, INO80B, INO80B-WBP1, KAT8, KLHDC9, LEKR1, LYRM9, MBLAC1, METTL25B, MLST8, MORN1,
MRPL40, MTFR1L, NAA80, NDUFAF3, NICN1, NUDT16L1, OBSL1, OXLD1, PCED1A, PEX39, POMGNT1, PTGR2, PTOV1, RAB11B, RING1, RNF208, SIRT3, STKLD1, TADA3, TAF6L, TBC1D17, TCEA2, TCTA, TMEM115, TMEM205,
TMEM222, TMEM42, TRPT1, TTC32, TTLL1, TUT1, UCK1, VPS37D, WBP1, ZBED11, ZBTB22, ZFTRAF1, ZMYND12, ZNF135, ZNF358, ZNF446, ZNF517, ZNF580, ZNF599, ZNF691, ZNF747, ZNF76, ZNF837, ZSCAN1, ZSCAN18
